autosomal dominant intellectual developmental disorder 10
Mus musculus, Alliance of Genome Resources disease annotations

An autosomal dominant intellectual developmental disorder that has material basis in an autosomal dominant mutation of the CACNG2 gene on chromosome 22q12.3.

Identifier: DOID:0070040
Synonyms: autosomal dominant mental retardation 10; autosomal dominant non-syndromic intellectual disability 10; CACNG2-RELATED CONDITION; INTELLECTUAL DISABILITY, AUTOSOMAL DOMINANT 10; MRD10
Parent terms: is a autosomal dominant intellectual developmental disorder
Evidence codes: IEA electronic annotation

Associated genes (1):
- Cacng2 (calcium channel, voltage-dependent, gamma subunit 2): implicated via orthology, IEA based on CACNG2 (Hsa)
